GO term: peptide metabolic process
Species: Danio rerio
Database: Gene Ontology annotations
Description: The chemical reactions and pathways involving peptides, compounds of two or more amino acids where the alpha carboxyl group of one is bound to the alpha amino group of another.
Identifier: GO:0006518
Synonyms: peptide metabolism
Parent terms: is a metabolic process
Child terms with annotated genes: peptide modification (5); peptide biosynthetic process (2); peptide catabolic process (8)
Aspect: biological process
Evidence codes: IBA biological aspect of ancestor; IEA electronic annotation

Genes annotated directly (3):
- cpdb (carboxypeptidase D, b): involved in, IBA
- pam (peptidylglycine alpha-amidating monooxygenase): involved in, IEA
- thop1 (thimet oligopeptidase 1): involved in, IEA

Shown not to apply (2):
- aebp1b (AE binding protein 1b): involved in, IBA
- aebp1a (AE binding protein 1a): involved in, IBA

Further genes annotated to more specific terms (14):
aasdh, anpeplb, bdh2, enpep, erap1a, erap1b, ggt1a, ide, lancl1, lancl2, npepps, si:dkey-222h21.12, trhde.1, trhde.2
